ILDR1
Homo sapiens, miEAA, miRTarBase mature

microRNAs (28):
hsa-miR-7977, hsa-miR-4732-5p, hsa-miR-1303, hsa-miR-548f-3p, hsa-miR-548ah-3p, hsa-miR-4478, hsa-miR-4307, hsa-miR-548x-3p, hsa-miR-6840-3p, hsa-miR-4330, hsa-miR-3674, hsa-miR-3929, hsa-miR-1304-3p, hsa-miR-548a-3p, hsa-miR-4726-3p, hsa-miR-548ae-3p, hsa-miR-483-5p, hsa-miR-548e-3p, hsa-miR-1915-3p, hsa-miR-548aj-3p, hsa-miR-6832-5p, hsa-miR-335-5p, hsa-miR-548aq-3p, hsa-miR-548ar-3p, hsa-miR-548am-3p,
hsa-miR-548az-3p, hsa-miR-6764-5p, hsa-miR-548j-3p
